Gene set: positive regulation of vasoconstriction
Species: Homo sapiens
Database: Harmonizome dataset GO Biological Process Annotations 2015
Description: Any process that activates or increases the frequency, rate or extent of vasoconstriction. (Gene Ontology, GO_0045907)
Link: http://amigo.geneontology.org/amigo/term/GO:0045907
Set type: biological process

Genes (28):
- ICAM1 (intercellular adhesion molecule 1)
- CD38 (CD38 molecule)
- OXTR (oxytocin receptor)
- AKT1 (AKT serine/threonine kinase 1)
- HTR2A (5-hydroxytryptamine receptor 2A)
- UTS2R (urotensin 2 receptor)
- GJA5 (gap junction protein alpha 5)
- CAV1 (caveolin 1)
- F2R (coagulation factor II thrombin receptor)
- FGA (fibrinogen alpha chain)
- TACR1 (tachykinin receptor 1)
- TBXAS1 (thromboxane A synthase 1)
- DBH (dopamine beta-hydroxylase)
- HRH1 (histamine receptor H1)
- AVPR1A (arginine vasopressin receptor 1A)
- CYSLTR1 (cysteinyl leukotriene receptor 1)
- PTGS2 (prostaglandin-endoperoxide synthase 2)
- FGB (fibrinogen beta chain)
- FGG (fibrinogen gamma chain)
- AVPR2 (arginine vasopressin receptor 2)
- ADRA1A (adrenoceptor alpha 1A)
- ADRA2C (adrenoceptor alpha 2C)
- AVPR1B (arginine vasopressin receptor 1B)
- EGFR (epidermal growth factor receptor)
- AVP (arginine vasopressin)
- HRH2 (histamine receptor H2)
- GJA1 (gap junction protein alpha 1)
- TBXA2R (thromboxane A2 receptor)
